GO term: MAP kinase serine/threonine phosphatase activity
Species: Bos taurus
Database: Gene Ontology annotations
Description: Catalysis of the reaction: MAP kinase threonine phosphate + H2O = MAP kinase threonine + phosphate and MAP kinase serine phosphate + H2O = MAP kinase serine + phosphate.
Identifier: GO:1990439
Parent terms: is a protein serine/threonine phosphatase activity; is a MAP kinase phosphatase activity
Aspect: molecular function
Evidence codes: IEA electronic annotation; ISS sequence or structural similarity

Genes annotated directly (1):
- PPA1 (inorganic pyrophosphatase 1): enables, ISS; IEA
